Organism: Sus scrofa
Source: Gene Ontology annotations
Aspect: molecular function
Evidence codes: IEA electronic annotation

Genes annotated directly (1):
- KLHL20 (kelch like family member 20): enables, IEA

GO term: type II interferon binding
Binding to type II interferon, also known as interferon-gamma.
Identifier: GO:0019964
Synonyms: IFN-gamma binding; IFNG binding
Parent terms: is a interferon binding
